weight
Homo sapiens, Harmonizome dataset GeneRIF Biological Term Annotations

The mass or quantity of heaviness of an individual. It is expressed by units of pounds or kilograms. (Experimental Factor Ontology, EFO_0004338)

Set type: biological term
Association: gene-biological term associations from literature-supported statements describing functions of genes
Measurement: association by literature curation

Genes (466):
AAAS, ABCA1, ABCB6, ABCG5, ABCG8, ABL1, ACE, ACP1, ACSL5, ACTN4, ADAMTS13, ADAMTS4, ADCY5, ADH1B, ADIPOQ, ADIPOR1, ADM, ADRA1A, ADRA2A, ADRB1, ADRB2, ADRB3, AGRP, AGT, AHSG,
AK1, AKR1C3, AKT1, ALDH2, ALPP, AMACR, ANAPC16, ANGPT1, ANGPT2, ANGPTL4, ANKH, ANKK1, APC, APLN, APOA1, APOA2, APOA4, APOA5, APOB, APOBR, APOC3, APOE, APP, AQP4, AQP9,
AR, ARID5B, ASPA, AVPR2, AZGP1, B2M, BAX, BCR, BDKRB2, BDNF, BGLAP, BMAL1, BRCA1, BRCA2, C1QB, C1QBP, C3, C4BPA, CALD1, CARTPT, CAV1, CCK, CCKAR, CCKBR, CCL21,
CCNE1, CCNL1, CCR2, CCR5, CD36, CD40, CD40LG, CD44, CDH1, CDH13, CDK2, CDKAL1, CDKN1A, CDKN1B, CDKN1C, CEBPA, CETP, CFH, CFTR, CGA, CGB3, CHD6, CHRNA3, CHRNA5, CHRNB4,
CIDEC, CKAP4, CLCN5, CLEC5A, CLOCK, CNR1, CNTF, COL1A1, COL4A1, COL6A3, CP, CPP, CPT1A, CRHBP, CRK, CRP, CRYAB, CRYBA1, CST3, CTNNBL1, CTSL, CTSS, CXCL10, CXCL12, CXCL8,
CXCR4, CYB5A, CYP17A1, CYP19A1, CYP1A1, CYP2A6, CYP2B6, CYP2C19, CYP2C9, CYP2D6, CYP2E1, DCD, DDAH1, DIAPH1, DLK1, DNAAF4, DRD1, DRD2, DRD3, DRD4, DRD5, EDN1, EDNRA, EFNA1, EGF,
ENG, ENHO, ENPP1, ENPP2, EPHA2, EPHX1, ERBB2, ESR1, ESR2, F10, F12, F2, F3, FAAH, FABP1, FABP2, FABP4, FABP6, FABP9, FADS1, FAM241A, FAS, FBP1, FCN3, FGA,
FGF19, FGF2, FGF21, FGFR2, FLT1, FN1, FNDC5, FOXA2, FSHR, FST, FTH1, FTO, GAD2, GAPDH, GCG, GCGR, GCK, GDF1, GDF15, GH1, GHR, GHRL, GHSR, GIP, GIPR,
GLP1R, GNAS, GNB3, GP1BA, GPBAR1, GPD1, GPT, GRB14, GSTM1, GSTT1, GZMK, H19, HAMP, HAS1, HAS2, HBA1, HBA2, HBB, HGF, HHEX, HLA-B, HNF1A, HP, HRH1, HSD11B1,
HSD11B2, HSF1, HSPA1A, HSPA4, HSPA5, HTR2A, HTR2C, HTT, ICAM1, IDE, IDH1, IFNA1, IGF1, IGF2, IGF2R, IGFBP1, IGFBP2, IGFBP3, IL10, IL12B, IL13, IL18, IL1A, IL1B, IL1R1,
IL1RN, IL20, IL37, IL6, INHBB, INS, INSIG2, INSR, IRAK1, IRS1, IRS2, IRS4, ITGB2, ITIH5, JUN, KCNJ11, KIR2DL3, KIR2DS2, KIRREL2, KL, KLK3, KNG1, LALBA, LAMA5, LCN2,
LCT, LDLR, LEKR1, LEP, LEPQTL1, LEPR, LETM1, LGALS13, LGALS3BP, LHCGR, LIF, LIN28B, LPL, LRIG2, LYPLAL1, MAP2, MAP2K3, MAPK14, MBL2, MC3R, MC4R, MED25, MEST, MFN2, MGAT1,
MGAT2, MIF, MMP2, MMP9, MPO, MRAP2, MS4A1, MSTN, MTCH2, MTHFR, MUSK, NAIP, NAMPT, NBEA, NCAM1, NEGR1, NEUROG3, NFKB1, NFKBIA, NFKBIB, NGF, NLRP3, NMB, NNT, NOD2,
NODAL, NOS3, NPY, NPY2R, NQO1, NR0B2, NR3C1, NR5A1, NTRK2, NUCB2, OGG1, OPRD1, OPRK1, P2RY12, PAPPA, PDX1, PER2, PF4, PGF, PHLDA2, PIK3CG, PLA2G2D, PLAGL1, PLAT, PLAUR,
PLIN1, PNMT, PNPLA3, POGLUT1, POMC, PON1, POT1, PPARD, PPARG, PPARGC1A, PPBP, PPBPP1, PPM1K, PPY, PRKAA2, PRKAB2, PRKAR2B, PRNP, PRTN3, PTGS2, PTK2, PTPRC, PYY, RARG, RARRES2,
RBP4, REN, RETN, RGS2, RGS9, RIPK3, RLN2, RNF10, RNF216, RPL21P7, RPS6KB1, S100B, SCD, SDCCAG8, SELE, SELP, SEMA3C, SERPINA12, SERPINE1, SERPINF1, SFRP5, SH2B1, SHBG, SIRT1, SLC10A2,
SLC16A4, SLC2A1, SLC2A9, SLC39A1, SLC6A1, SLC6A4, SLC9B1, SMN2, SNCA, SNCAIP, SNCG, SOD1, SORT1, SOST, SPP1, SRC, SRGAP3, ST8SIA2, STS, SUMO1, TARDBP, TAS2R38, TBC1D1, TBP, TCF7L2,
TF, TFAP2B, TFPI2, TGFB1, TGFBR2, TGM2, THADA, THRA, TIMP1, TK1, TLR4, TLR5, TLR9, TMEM18, TMEM70, TNF, TNFSF11, TNMD, TOP1, TOPORS, TP63, TPH2, TPK1, TPM1, TPM3,
TPT1, TSHR, TUB, UCP1, UCP2, UCP3, UQCC3, VDR, VEGFA, VIM, VKORC1, VTN, VWF, WNT10B, XRCC3, YIPF4
